Organism: Mus musculus
Source: miEAA, miRTarBase mature

microRNAs (16):
- mmu-miR-802-5p
- mmu-miR-186-5p
- mmu-miR-101b-3p
- mmu-miR-144-3p
- mmu-miR-410-3p
- mmu-miR-181a-5p
- mmu-miR-344d-3p
- mmu-miR-9-5p
- mmu-miR-15a-5p
- mmu-miR-1192
- mmu-miR-101a-3p
- mmu-miR-495-3p
- mmu-let-7b-5p
- mmu-miR-34b-5p
- mmu-miR-425-5p
- mmu-miR-344e-3p

microRNA set: Lrig2
